Gene list: H3K79me2 mammary epithelial cell hg19
Species: Homo sapiens
Database: Enrichr library ENCODE Histone Modifications 2015
Set type: genes marked by a histone modification in a cell type, from ChIP-seq
Resource: http://genome.ucsc.edu/ENCODE/downloads.html

Genes (2000):
COMMD3-BMI1 ZNF554 ZNF850 WDR62 SNAI3 RPL10 ETFB POLD4 TACO1 MPHOSPH10 DSN1 ZNF48 NHLRC1 IFT81 SNORD100 PRPF31 SLC66A3 NDUFA3 SMIM29 MIA-RAB4B ASCC1 TRNAU1AP CC2D1A DDX51 TCEAL1
PEX7 FAM50B HMGB3 MIR421 LOC100286793 LOC100506385 SNORD25 KLC3 LOC440288 SIN3A NDRG3 ITFG2 SRM MRPS7 SNORD33 IDH3B ZNF584 WDR73 GSTA4 TOR1B ZNF549 SDR42E1 PARP9 SNORA5B MICAL1
DLK2 CCNL2 ZDHHC24 PGLS CARD8-AS1 LOC100272228 PRRG4 FBXL20 PPP6R2 RAB3D PYCR2 CFAP20DC ALKBH6 SDHAF4 FANCD2 ZNF418 ZNF470 ZSCAN2 RBM43 ZNF184 SDHAP1 COA5 LRWD1 PIGO TMEM147
FDX2 ZNF839 MIR1539 SCRN2 CYB561D1 MAGOHB CRELD2 LOC339803 ADCK1 HEATR6 ANKEF1 LGALS8-AS1 MIR328 MIR3130-1 ZNF517 ZNF487 COG1 SDHD TUSC2 ZNF699 POLR2A TCEAL9 SCARNA6 GALNT10 DNAAF1
PSMG3 KAT8 CHLSN STX8 ASB8 MCOLN3 GPR183 MPC1 SHISA5 FITM2 PRXL2A MYBL2 RNF38 VWA5A PTPDC1 ARHGAP1 PPIL6 MRPS24 RHBDD1 MIB2 DHRS12 RBAK THOC5 DNAJB11 LCMT2
UQCR10 MIR3155B PYROXD1 C2CD4D TIGD2 EGR3 MIR3136 H3C10 GBA1 SNORD21 METTL26 TSLIG1 GPR137 ZNF771 LARS2 GK5 ACOT2 BCAT2 ZNHIT3 TMEM107 ZNF765 BLZF1 FTL SLC8B1 ZSWIM4
SNORD74 LOC730091 NOG TPCN1 NAXE BBS5 PIGM FANCA ERI2 RAD51D C1orf210 ZNF701 DPH1 TGFB1I1 MIR3609 EXO5 SNHG32 LDAH H1-10 ZNF845 MOCS1 NAA80 CENATAC ADCK2 DDX28
PMVK NIPSNAP2 MRE11 RBM8A MAN1B1 LOC283392 EIF1AD IRX5 MIR4517 SNORD1B YJU2B RPS23 ANAPC16 CENPM TOMM6 RPS27L IL13RA1 MAU2 DPH3 MRPL46 CCDC124 SNX8 PAFAH2 UFL1 CRB3
COQ3 GOLGA1 C9orf78 H2AC25 TAPBPL CFL2 RAD51AP1 ZNF559-ZNF177 MRPS11 NDUFAF8 THAP10 MIR658 PAAF1 SLC25A5-AS1 TMEM256 SAMD9 RAD51 TMC7 PSD4 LOC654342 FOXD1 LOC100270804 ATG9A FAM3A ZFP90
GPN3 EIF2B1 ATG10 GPR180 ANKZF1 MIR4637 WASHC3 LOC285540 DTD2 LRRC45 ANKRD34A NPHP3-ACAD11 SNORD38B MRM3 ALAD BRCA2 IQCE DDX12P GPER1 TAF12 ZNF823 SUPT4H1 MTRF1 CNPY4 LOC641367
SERTAD4-AS1 PPIL2 MBD4 UTP14A LINC00467 DRC9 GNPDA1 ZNF480 BBLN KLHDC3 LOC100130275 NSMCE2 TM4SF19 GMIP UFM1 ZNF624 MCRIP1 HDAC8 SARS2 WDR70 LOC100507462 VAT1 CFAP68 LOC100505761 PDZD7
ZNF266 PNPO ENDOV UBTF FKBP5 OXNAD1 ITGA10 RABAC1 RFX5 H3C8 LACC1 SNORD72 MIR3687 CNPPD1 PARP16 UNKL CYB5A SCAI P3H1 LLGL2 NDUFB5 MTX3 DENND4B TMEM120A ACYP2
CSTPP1 MRPL9 PFDN2 LOC554206 LOC554223 SRD5A3 ACTG1 TST AKR1A1 NABP2 MIR148A ANKRD9 LOC100133445 ACAA2 PHKA1 LOC642361 LOC100131733 PCSK5 GATB PEX12 WDR77 CALCOCO1 CIART LOC148413 POLM
ABCE1 SPIN2B ELMOD3 EAPP POLR2J3 NMRAL1 SNORD93 SNORD76 MACROD1 DUOX1 RRAS TULP3 BLVRB LOC441242 BRF2 SHFL MIR374B DCDC1 ZNF230 CERCAM EFHC1 CALCOCO2 NUDT18 ASPHD2 TOP1MT
CWF19L1 SLC35D2 SNHG1 MRPL34 RPL39L TCEAL3 TRAPPC2B SYF2 SNORA80B DNAL1 ACOT8 TEFM ZNF213 LOC285740 NOL8 ACSF2 IVL PCDHGC4 DNAL4 ARHGAP19 TMEM91 ZNF345 GLI4 POFUT1 SH3BGR
XDH WTIP ARHGEF26-AS1 LSM10 SSBP4 GDF15 CEP95 DNAI7 CROT ALKBH4 TEKT4P2 LOC100859930 LOC100306951 USB1 IFT27 FRS3 WBP1 MIRLET7E NKIRAS1 B9D2 MIR4754 BEX4 SNORA13 ZBTB11 LOC340037
ID2 TYMS MIR3155A LOC653513 IFT122 FAIM SNORA71A PGAP6 TEX22 MIR1248 EVI2A TIMMDC1 RPLP2 SETD4 HACD1 PLEKHM3 DNM3 GABARAPL1 FAM111B TM4SF19-DYNLT2B CRYM PGM2L1 FLJ42351 TAF8 RPL8
ZNF613 PIH1D1 TFB2M BTBD19 S100A2 FIGNL1 DPRXP4 GAS1 OVCA2 ATP7A PIERCE2 DCLRE1B C8orf33 ZNF397 CPPED1 LOC729678 ZFP30 RAB4B-EGLN2 CHRNB1 POLR2H EPB41 NOP10 ACACA UBL4A FRG1BP
PIR-FIGF ZNF426 TRAPPC2 PLXNB3 H2BC9 PCCB CYB5R1 TSFM ALG10B MGC2752 ASAH2B ZC3H14 TBCE USP30 AARSD1 ULK1 PCYOX1L SNORD27 PARP6 TMEM200A SLC52A2 FAM161B PRRG2 WDCP MIR374C
KCTD5 DPCD KLF11 DNAJC27-AS1 LRRC49 BLTP1 MRPS12 MRPL11 HMGCL DLEU1 TMEM216 IFTAP LOC284440 PEX11B TPI1P3 HMG20B TEPSIN ZNF764 S100A3 INO80E ZNF594 CRADD PRXL2C GSPT2 LOC100128531
CD99P1 LOC100379224 RCE1 ZSCAN22 CPA4 ATP6AP1 EIF2D WRAP53 ZNF229 EXOC7 SPATA7 CHAC1 PTOV1 SNRNP25 PHF19 PTMA BCAS4 TMEM54 OAZ3 DPY19L3 B3GNT3 TPR FSAF1 LOC100287616 CCNE2
CCDC163 LOC202781 METTL2A YAE1 SNORD45B RFC2 SPATA2L NSUN5 FECH IFT22 RAB4B SLC25A20 HTRA2 PPP1R3D ADGRE5 CIBAR1 PTER ZNF778 PDIK1L SNORA7B ZNF343 ZNG1E TUBB2A PRKRIP1 SNORD41
ZNF324B RNF181 HYI RASSF4 NPRL3 METTL27 CENPP SLC3A2 GYS1 DOLK SPRYD3 HPS4 SNORD38A NEU1 FCSK SNORD104 ARGFXP2 GJB7 RFX3 LOC100506469 BCL2L12 ZNF33B TUBE1 HYAL3 LIPA
AUP1 MRPL45P2 NTHL1 MIR3925 MIEN1 ACAD8 SLX1B-SULT1A4 ALG12 LOC100506713 SERAC1 TMEM72-AS1 ZNF45 SPACA5 NIPSNAP1 MIR185 ZNF566 PMM1 CHKB-CPT1B SPATA24 BMS1 AOC2 LOC641298 POLR1H SCARNA15 MBLAC1
CCS ENGASE FOXQ1 CEP57 PTGR1 TXNRD1 DNAJC9-AS1 KMT5C FAM220A CRYL1 KRTCAP2 ZNF579 NUDT22 TMSB4X ALDOA C10orf95 SLC27A4 KCTD4 IMPDH1 POLR2J4 NAGPA ULBP2 RPL12 GEMIN6 GCH1
FCHSD1 SLC67A1-AS YIPF1 THYN1 ZNF500 EMSY SNORD42B NOP9 TFDP2 IFI16 SLC5A6 DYNLT2 RETREG2 MIR424 UBQLN4 CEP162 WDPCP BAD ZNF300 CHST7 TMEM101 MIR4269 IPMK TP53TG1 DNAJC27
WASHC5 GSAP MIR2682 MGLL MRPL53 OAS3 BLOC1S5-TXNDC5 MIR4282 CKAP2L AGBL5 SNORD15B TWNK JOSD2 GNRHR2 CIAO3 KIZ C18orf54 ZMAT5 SETDB1 UBL5 ZC3H10 POLL LINC00696 BRME1 ZFP41
E2F8 FKBP11 MAP2K5 KCTD2 PTPN6 TMEM204 MTFMT MROH6 EMP3 PCGF1 AFG1L ZBTB18 HERC2 TRMT10B ANKRD54 GINS4 MIR4439 RFXANK SNORD1A SMUG1 MRPL54 TIPE1 LANCL1 IFIT5 IL17RC
TMT1A CIT NUDT14 GID4 LOC728554 HEMK1 SNORD50A FTH1 RNF31 DGLUCY EEF2KMT COMMD4 OR10S1 PSPC1 RBM42 TMEM128 CAMTA2 ANXA8L1 HDHD3 DNTTIP1 SNORD65 ZNF408 IRAK2 PLCXD1 ZFP69B
FBXW9 TBC1D14 TROAP NSMCE3 RUVBL2 ATP5F1E SAYSD1 MIR663A KIAA0586 MIR1237 BBOF1 BCL7C DHX38 CDKN3 DTL PIGK ATG4D FAHD2A LXN TRMT1L BANF1 MIR4288 MIR4657 MTMR11 GET3
SLC25A21 CCDC51 MT1X CTSA LINC00265 METTL4 SLC38A9 RAPGEFL1 DAPK3 RNF5P1 TSGA10 ZFP37 MLH1 CDPF1 CDK20 PBX1 IFT46 TTC27 MIR585 COQ10A TSC2 TIMM23 LOC150197 SLIT2 MIR3189
TMEM14A KHDC1 ATP23 CXCL1 PRAF2 RABGGTA PEX1 SELENON CFAP251 PAXX SLC38A12 MCEE NUP188 ESF1 RTL8C RRN3 YIPF2 ZNF398 BDH2 LOC100507589 XPO5 ACY1 LOC100507466 RPAP2 PIGU
ECE2 XAB2 SPNS1 TYRO3P PILRB SNORA10 SAP30L-AS1 KDM4D TIMELESS LOC100506994 ARFGAP2 DNASE1L1 SNORA23 PHOSPHO2-KLHL23 JMJD8 CCDC138 RNASEK DYNC2I2 EXO1 ABCC4 COMMD3 RUSF1 CHMP4A THAP8 SUN2
BCAM ZNF519 SLC27A1 SYNRG PYGL LOC219347 SNAI2 MLYCD TERF2IP COA4 DLAT MIR4516 MIR92B ZNG1C IFT70B SNORA17B SMARCD1 SNX15 DRC11 RIT1 TIMM29 APOBEC3F NDUFA12 RBM23 PRIM1
KIF18A ANKRD36B HIP1 EMC1 PLAUR COG7 TRPM4 ANO10 SLC31A1 PDHB TRMT2B LOC284385 SNORD48 ULK3 TVP23B TMEM53 PXMP4 ZEB1-AS1 GCDH POLR3D RNU6ATAC NPC2 GLA AGA MZT2A
PLD2 LINC00273 NDUFS8 ATF6B LOC100132724 GNAS-AS1 ZNF619 STXBP4 PPCDC USP20 PTPN18 PPP1R26 LOC400604 TOB1 GSDMC SNORD117 CCNDBP1 ALG3 CCDC142 C1orf56 SNORD73A CSRP2 CYP27B1 GTF2H5 EDEM2
PAICS B4GALT2 TCP11L2 CETN3 NUFIP1 SERTAD4 MIR503HG TECPR1 PHOSPHO2 TMEM171 CD320 FNDC4 RNASET2 MAN2B1 AP1M2 TRAPPC13 APBA3 LOC81691 CYSTM1 PICK1 THAP5 LOC100130581 ANXA2 ZNF182 BEX3
FLJ21408 SCAND3 ZNF274 ARMCX1 KLHL17 LOC728978 IL17D GEMIN2 NEK4 CHAF1B FKTN RWDD2B LOC389906 ARRDC2 RHOJ SGSM2 ROCK1P1 UROD RPUSD1 IRGQ CTNS TUBA1B MCM3AP CMC4 GUSBP4
SNORA79 TFIP11 EPCAM LY6K LOC401397 SETMAR ALG10 BAHCC1 DEPDC5 SAT2 LOC100133091 ZNF283 ZNF461 SNORA52 SLC35E4 SRRD ABCA15P H2AC15 ZNF226 RGPD5 TP53I13 SNORD139 C17orf58 NPHP4 NR1H3
ERLIN2 LAMA1 ARRB2 SIRT5 APOL6 HTR1B DOP1B SLC16A13 MYL12B NBR2 THOC3 BICDL1 TUBB4B RBBP4 ZNF510 PAN2 MEA1 DOK4 CBY1 INTU ATP5PB PIGB MPP3 SLC18B1 ZNF254
ISCA2 MTCP1 ZNF576 SPAG7 LOC100009676 ACP2 ING2 ZNF502 WDR45 MAP3K13 MRPL45 KATNB1 TATDN3 ARL2-SNX15 DPP3 SH2B1 LOC202181 LOC100288637 UBXN8 MIR1915 DOK1 PLIN3 SPC25 PNPLA4 PTAFR
CISD1 NOMO2 C1GALT1C1 PCED1A PNPLA3 MMAA IFT43 VSIG10 ID1 TMEM35B PLEKHG2 CFAP36 PVR TSPAN6 DNASE2 GTF3C1 VPS45 ARL1 MRTO4 DLGAP1-AS1 STRIP2 SLC39A1 PSME2 MIR4745 SHPK
RBAK-RBAKDN COX7A1 FLYWCH2 TRAPPC2L KLHL27 RNASEH2A FAM76B SECISBP2 LIN37 TUG1 LOC284023 ADAMTS13 LOC729156 LOC730668 COX11 RPL23A ALAS1 MIR330 MIR545 ZNF512B SPA17 ZNF862 TYW1 ZNF181 MCCC2
ZNF790 CLN3 LOC100144603 MTMR14 TSTD1 TMSB10 STAT2 LINC02693 NAT9 MSH3 ANKRD18A MRNIP TMEM132A VASN TAB1 ORC2 EEF1AKMT1 IQCC INTS7 SLC12A9 PHF11 GTF3C6 DHRS1 CTPS2 RECQL
LOC100128822 MOSPD1 ZNF606 SNORA61 NOSIP SLC35G1 IFT25 ZNF234 PLGRKT RNASEK-C17orf49 CENPI TCTN2 CXADR FAM218A POLH SHMT1 LOC100289341 RGS2 ZNF428 FDXACB1 SLC13A3 HSPBP1 TAF6L TYK2 TNC
ENTPD5 SNORA16A USP42 ZNF14 CEP170 LYSMD1 DGCR6L DNAJC24 SUPT3H SCAND1 SNORD69 PTGS2 ZNF485 SRP14 H2AC17 ADA GPAM GPALPP1 ING4 PPIL3 RMDN1 TNFRSF14 NDUFAF5 RABL2A GLIPR1L2
DND1 NINL MIR3130-2 OSBPL1A STYXL1 CPS1 EXOSC5 CPOX UQCRH PHF7 SNORA69 ESCO2 PKP3 UBL7 LAMTOR5 HSDL1 ZC3H6 SDCBP2 MIR4762 MIR4646 RASSF9 ZNF286A BTG4 RNF113A BAP1
POLRMT BCKDHA DPH6 DUS2 ZNF446 GOLPH3L TXNL4B GLMP NPHP3-AS1 SNX6 POLR3K MIR374A MDH2 GTF2H2C_2 MCM5 SLC9A9 LAMTOR2 MIR4761 GPRIN1 ANGPTL4 PRDM2 GTF2H1 GPX8 MPPE1 ZNF774
DTX3L APOBEC3B ZNF70 DMAC2 ARHGAP42 PGM5P2 TMEM62 GNPAT ERCC4 TMEM234 EOLA2 TRIM7 OTUD6B ZKSCAN4 PCDHGA9 LOC100505648 USP40 ZDHHC18 SYNPO COQ5 ZNF432 GOLT1B LOC100130950 DUSP23 MIR1238
ZNF175 ZNF691 SWSAP1 EPS8L2 ECT2 CDK5RAP3 MIR99B GCC2 ZNF785 TBCCD1 CCDC61 THAP7 CABYR ZNF41 NOC4L C1orf50 AASS FBXO2 GON7 IFITM3 ACP7 KCTD18 CYP39A1 DNAJC4 LRRC41
MRPS23 NUP58 CHCHD5 MED16 MUTYH NT5C TTC31 TWF1 FBXO4 SULT1A1 MYL6B MIR320A RPA2 NUCB2 SFXN3 SLC25A14 SLC17A5 LOC441666 COMMD9 PPIEL ZNF222 TRMT112 RNF103-CHMP3 LRATD1 TARS3
CYSRT1 DDX60L BCL6 SPACA6 SLC25A16 IRX3 FAM86DP CEP131 PMS2P1 HMOX1 PSMA7 SPAG5-AS1 KDM8 RANGRF TRPT1 ZNF585B HCN3 ANKRD49 PRDX5 ZNF583 COPS7A ACOX1 ANKRD42 MRI1 OMA1
MLLT11 RRP12 NEURL2 HOXC9 NRBP2 LIMA1 LOC100302650 SAXO6 PDE4DIP APBB3 COMMD1 KAT2A SNORA24 NFKBIB EOLA1 SNORD35B SLX1A-SULT1A3 SLC39A6 NOL3 SMDT1 MIR561 PRDX2 ZNF37BP MIR183 SLX1A
WDR83OS SORD IDNK ARHGAP19-SLIT1 DUSP18 KCTD15 SIRT2 TRIM5 DHDDS DYNLT2B MVB12A SCARNA2 ABHD14B ANKRD26 ZNF142 TAF5L ARAF LGALS3BP ZNF527 TYMSOS COMMD7 AREG SFXN4 SDHAP2 SEMA4F
CLPP NBPF15 ZC3HC1 PAF1 TYW1B ZBED8L BRD3OS LOC646851 LOC100131089 SLC35D4 POLR3GL C3orf18 CREB3L4 FUCA2 TIMM8B ANKRD37 LRFN3 HROB TMEM205 HSCB SYDE1 CNST TUBG2 TMEM256-PLSCR3 COX5B
MIR3198-1 ANKAR AGER MRPL43 NDUFA7 NSMCE1 SNORA17A ZNF329 DENND6B ABHD6 HAUS5 TPRG1L SNORA44 SLC9A6 LOC100294362 SCARNA9L TOMM40L LOC100507091 CENPH SLC25A27 GCFC2 BTD QTRT1 GDAP1 PIK3CB
ZNF780A ALOX15B SHKBP1 OBSL1 HELQ PITPNM1 ATP1A1-AS1 CCDC28A ERMARD URB2 CALML3 SLC25A12 DNAJC19 ZDHHC14 RPS5 PYROXD2 CAMKMT TEN1 ZNF671 PUS7L LINC00652 LOC400752 DBI MIR877 CDC42SE1
ZNF354C SCARNA17 MYH16 NAP1L5 LOC100288069 SERPINE1 TBC1D32 MRPL47 PROX1 POMGNT1 TADA2A TRIM47 SAR1B CCAR1 CYP2U1 WDR76 ZNF276 ZNF589 METTL15 MDH1 MLLT6 MRPS14 GINS2 METTL21A MIR4531
SNORA64 LOC100616530 BBS12 ZNF425 SNF8 UBA1 ALG14 CNEP1R1 ANGPTL5 LOC100134368 H1-10-AS1 SNORD59B CCPG1 VPS11 MYG1 ELF2 UCK1 DRC4 UNC45A EEFSEC SPC24 DXO PRKCA NDC80 YPEL3
STAG3L2 RFT1 IFI27L2 MCOLN1 BBS1 LOC100505666 ZNF483 TMEM94 ZNF615 SNORA68 MED24 FAM229B GTF2H2C SAP30L MPND ZNF169 RNH1 LZTFL1 ALG8 MRPL21 WDR93 CITED4 H2BC26 AMN1 TEN1-CDK3
VPS9D1 PRSS22 ZNF10 C1RL-AS1 TDRKH MIR1908 LOC652276 ZNF420 SYT8 CDHR2 MIR4731 WFDC3 SPATA20 ZNF546 NDUFAF1 PPCS MIR4742 MRPL28 CDCA8 NEMP1 TFPT TMEM120B MAGEH1 UNC50 LOC595101
ZNF793 IGFBP4 HSD17B10 ZFP82 TRAPPC6B ZBTB4 PKD1 ADAMTS9-AS2 LEKR1 OSR2 VKORC1L1 HSPA1L ARMCX6 ODR4 CCDC87 MT1E CWF19L2 MIR3944 LRRC8E SNORA71E SLC38A7 DTWD2 MPST C1RL AP4B1
PLEKHM1P1 SCNN1G CHEK2 MIR4530 PIGS BRCA1 LOC645513 LOC100506314 SNORA51 ZNF75A IMPA1 RPL28 TBC1D13 RMND5B ZNF567 SPAG5 RPS28 HYPK MIR96 AIFM2 CNTROB SLC39A3 ERCC2 SEC61B SCO2
CFAP418 CBX8 FAM151B H1-4 RAB29 PPP2R5C CDKL3 KATNIP ATPAF2 CWC15 RGPD8 MMACHC SP140L ZSCAN23 SNORD75 CYP2R1 JUNB SEPTIN7P2 PARPBP PRXL2B USP35 MIR4747 KMT2D SNORD108 OPA3
COA3 CSF2 NR1D1 MOGS MPV17 BEND3 MPV17L2 WDR83 CCDC22 IFT56 GALNS SSR4 PREPL ATP5PD ZNF354B LOC100192204 MIR3656 PROCR THG1L ZNF547 ZNF225 LMLN EIF3I DBT BLOC1S5
TMEM9 SNORD83A C18orf32 LTB4R TRIM21 MAPDA MIR125A DMAP1 LGMN DOCK6 SCG5 POP4 CCDC59 ALG6 CRYZ AMDHD2 ZFAND2B ZNF836 MAN2B2 MIA FBXL6 ZNF28 LOC150776 FAM89B CUL9
MGC12916 SETD6 SLC6A11 RPP25L ANAPC10 KRT5 RASL11B MIR3648-1 ATP5ME THAP7-AS1 SDCCAG8 RAD9A CEP15 KRT10-AS1 TUSC1 NIF3L1 APEH PTRH1 SUOX COQ7 CFAP210 PPAT RHPN2 TMEM267 ZSCAN21
WASHC2EP WASHC2A UBR7 NSL1 MIR3180-1 RRN3P1 ZNF614 WBP2 ZSCAN9 COPG2 ADHFE1 NLRX1 ZBTB37 TRIM14 CMBL ZNF689 FAM32A SLC49A4 TSC22D3 KCTD14 CDKL1 RIN3 DGCR11 GLTPD2 PPP1R7
HINT3 SNX10 NUDT16 THSD4 DHFR CFL1 PMF1-BGLAP SNORD101 RSPH3 LIPT1 ORMDL1 TARS2 LOC100499489 ZNF321P PLAGL2 DELE1 TTC38 SNORA81 SMIM8 TRHDE MED12 POLDIP2 CCDC167 HTATIP2 CSTF2
MCM2 LRSAM1 SEPHS1 IRF9 DNAJB9 TOB2P1 TIMM9 C19orf12 IGFBP6 SNORD32A PLOD3 NPHP3 ARL2 SCNM1 RRP36 HAS2-AS1 ARHGAP22 PDCD11 ZNF132 AGBL3 TUBGCP4 CRTC1 HPS5 GRIPAP1 CNTD1
HSD17B11 XRCC1 DUOXA1 MTMR8 YJU2 CLBA1 POM121 MIR1-2 PNPLA6 ATP5MK SNORA70D DNPH1 LOC728752 MPI ZNF77 SLC35A4 PCGF6 PMS2P5 CYLD TMA7 ABCF2 ATRAID FBXL8 TFPI2 ADI1
LINC00685 RPL23AP64 C12orf43 C10orf88 ZNF514 TIGD7 C2orf42 TSSK1B SNORD28 TMEM67 CUEDC2 HAX1 RRN3P3 DPY30 HMOX2 NOC2L FAM86HP SNORA28 TMEM161A ARHGEF40 MIR3180-5 SNORD110 OSGIN1 NT5C3B RING1
NQO2 DCAF4 ERCC3 OLMALINC INPP5K ZNF600 ZNF561 MFSD8 LOC284801 RAB36 FAM241B DNAJC9 FAM216A TDRD3 BABAM2 TNFRSF12A HECTD3 SMIM26 LHPP MIR1282 IKBKE DCXR AADAT CUTC STRADA
HELZ2 USE1 FAM193A WRAP73 TAS2R19 TGM2 HIRIP3 IGFL3 ASL TAF6 TMEM18 PDCD2L H3C6 ECHS1 TRADD FAM117A POM121C DYNC2LI1 MED29 CIDECP1 VPS25 PHPT1 ZNF768 PHLDA1 MTIF2
RNF215 RPL23AP7 HOMER3 ARHGEF37 PEX11A DGKA SWT1 ETAA1 SLC46A1 MIR762 GMEB1 NDUFS7 IRAK4 ECSIT INTS8 NSMF ZSWIM3 H2BC17 ZNF786 ZFAND4 SNORD82 LOC642846 GTF2H3 DHX40 RPL15
BRCC3 OTUB2 WDR18 GET1 D2HGDH ZNF224 MIR3180-2 RUNDC1 SNORA27 SDSL PGBD1 SNORA50C EID2B MIR3146 DEMA1 KLHL26 RANGAP1 ARK2C NME7 INTS15 TYW3 LOC728323 MKNK1 IRX4 UNC119
PMS1 RRP7BP ABCB9 LACTB ASNS MIRLET7A2 MRPL4 TCTN1 RAD51B NLRP1 MIR22 ERGIC3 NKAP CD24 EFCAB6 CD55 KCNAB2 NIT1 ZNF747 CDIN1 ST6GALNAC4 SEPSECS MIR1915HG POLE2 OFD1
GLOD4 CIBAR1-DT CRELD1 ZNHIT1 KLHL12 ZNF223 SCARA3 ARMC7 ANKRD39 RNF122 GAS5 SNORD102 RPL41 KRI1 GEM FERRY3 IRAK1BP1 MIR4519 FOXI3 HINT2 CHKB LOC100128398 MRPS17 GPR108 FKBP15
DYNLT3 PMF1 OTUB1 S100A6 MIR3193 MCCC1 KRT8 TBC1D10A HNRNPH2 CIDEB HOXC8 APOBEC3G SNORD50B EZH1 SNUPN SNORD105 MED23 SNORD26 RBBP9 AAAS MIR4680 HOOK1 NDUFA1 PSMG3-AS1 PIGF
GAA LOC285965 VPS16 ETFRF1 CHTF18 MRPS18C CRIPT C4orf36 PFAS CCDC122 LOC339874 SLC1A6 IGHMBP2 ZNF684 IFT52 ZEB1 ZNF331 TRAPPC1 RETSAT ZNF557 NUBPL ZNF875 KARS1 GLMN MTX1
